Organism: Homo sapiens
Source: Harmonizome dataset GeneRIF Biological Term Annotations
Set type: biological term
Association: gene-biological term associations from literature-supported statements describing functions of genes
Measurement: association by literature curation

Genes (14):
PRKCB, CCL11, EP300, IRF2, MAPRE1, RELA, CTBP1, MYC, BCAS3, NEUROD1, KDM1A, KAT2B, NUCLEOLIN, TAF6L

Set: p300cbpassociated
